microRNA set: peptidyl-lysine modification (GO:0018205)
Species: Homo sapiens
Database: miEAA, GO Annotations indirect mature

microRNAs (30):
hsa-miR-122-5p, hsa-miR-1257, hsa-miR-1277-5p, hsa-miR-148b-3p, hsa-miR-190a-3p, hsa-miR-223-5p, hsa-miR-297, hsa-miR-3065-5p, hsa-miR-32-5p, hsa-miR-320a-3p, hsa-miR-335-5p, hsa-miR-3529-3p, hsa-miR-3924, hsa-miR-4501, hsa-miR-4517, hsa-miR-493-5p, hsa-miR-495-3p, hsa-miR-5011-5p, hsa-miR-511-3p, hsa-miR-5579-5p, hsa-miR-5580-3p, hsa-miR-5583-3p, hsa-miR-567, hsa-miR-5688, hsa-miR-6867-5p,
hsa-miR-7-1-3p, hsa-miR-7-2-3p, hsa-miR-9-5p, hsa-miR-92a-3p, hsa-miR-92b-3p
